Organism: Homo sapiens
Source: Probes & Drugs

Targets (4):
- ALK (ALK receptor tyrosine kinase): inhibitor; biochemical pActivity 7.87; cellular pActivity 7.56
- CRBN (cereblon): cellular pActivity 6.93
- NPM1 (nucleophosmin 1): cellular pActivity 6.93
- EML4 (EMAP like 4): cellular pActivity 7.56

Compound: compound 17 [PMID: 34176264]
